interleukin-13 receptor binding
Canis lupus familiaris, Gene Ontology annotations

Binding to an interleukin-13 receptor.

Identifier: GO:0005144
Parent terms: is a cytokine receptor binding
Aspect: molecular function
Evidence codes: IBA biological aspect of ancestor

Genes annotated directly (1):
- IL13 (interleukin 13): enables, IBA
